GO Biological Process 2018
Organism: Caenorhabditis elegans
Source: WormEnrichr
Each entry lists genes annotated to a Gene Ontology biological process.

Y53G8B.1, qdpr-1, hgo-1, pah-1, gst-43, gst-42 (L-phenylalanine catabolic process (GO:0006559))
tdo-2, afmd-2, afmd-1, kynu-1, pah-1 (tryptophan catabolic process (GO:0006569))
vps-18, Y34B4A.2, bec-1, rab-7, sorf-2, sorf-1, vps-34 (regulation of endosome size (GO:0051036))
sand-1, bec-1, rab-7, tbc-2, sorf-2, sorf-1 (positive regulation of early endosome to late endosome transport (GO:2000643))
che-3, che-2, lon-1, lon-2, unc-2, daf-5, bra-1, egl-4 (negative regulation of transforming growth factor beta receptor signaling pathway (GO:0030512))
rod-1, ndc-80, bub-1, knl-1, zwl-1 (protein localization to kinetochore involved in kinetochore assembly (GO:1903394))
rod-1, ndc-80, zyg-1, bub-1, knl-1, zwl-1, spdl-1 (positive regulation of protein localization to kinetochore (GO:1905342))
cam-1, cwn-2, lin-17, egl-20, mom-5, cwn-1, mom-2, lin-44 (interneuron migration (GO:1904936))
cam-1, cwn-2, egl-20, mom-5, lin-18, cfz-2, mig-1 (sensory neuron migration (GO:1904937))
let-711, ZC190.4, ccf-1, ccr-4, panl-2, parn-1, panl-3 (nuclear-transcribed mRNA poly(A) tail shortening (GO:0000289))
exos-2, exos-3, ccf-1, exos-7, exos-8, skih-2, exos-9 (exonucleolytic nuclear-transcribed mRNA catabolic process involved in deadenylation-dependent decay (GO:0043928))
rcq-5, F25B5.5, cdc-14, cul-1, lip-1 (negative regulation of cell cycle (GO:0045786))
hlh-25, hlh-14, cdc-14, hlh-27, hlh-3, lin-22 (regulation of cell development (GO:0060284))
atx-2, nos-3, gld-3, gld-2, cdk-1 (positive regulation of meiotic nuclear division (GO:0045836))
nos-3, oma-2, oma-1, uri-1, gld-3, pzf-1, cdk-1, fem-3 (positive regulation of meiotic cell cycle (GO:0051446))
ten-1, cdk-4, fkh-6, cyd-1, sys-1, lin-9 (male gonad development (GO:0008584))
cdk-4, cdk-8, fzr-1, cye-1, cyd-1, wts-1 (cell cycle G1/S phase transition (GO:0044843))
cdk-4, umps-1, lin-35, cyd-1, lin-41, csp-2, ced-9 (positive regulation of brood size (GO:0090727))
glo-2, snpn-1, cdk-5, unc-104, emb-9, aex-4 (positive regulation of protein transport (GO:0051222))
dhc-1, cdk-5, nud-1, nud-2, unc-25, cdka-1, lis-1 (synaptic transmission, GABAergic (GO:0051932))
egl-3, cdk-5, vps-51, unc-104, vps-53, vps-52 (negative regulation of dense core granule transport (GO:1904810))
rab-14, unc-108, lst-4, ced-1, snx-1, rab-7, ccz-1, snx-6 (phagolysosome assembly (GO:0001845))
pat-6, ced-2, rict-1, Y71H2AM.12, ced-12, ced-1, mig-2 (actin cytoskeleton reorganization (GO:0031532))
mig-17, wrt-8, ced-3, csp-1, wrt-4, wrt-1, tra-3 (protein autoprocessing (GO:0016540))
jnk-1, dat-1, ced-3, smf-1, csp-1, gst-1, wdr-23 (negative regulation of cellular response to manganese ion (GO:1905803))
egl-1, ric-7, ced-3, gsnl-1, ced-4, ced-9 (positive regulation of synapse disassembly (GO:1905808))
Y39B6A.34, ced-4, fem-2, cyc-2.2, cyc-2.1 (regulation of cysteine-type endopeptidase activity involved in apoptotic process (GO:0043281))
Y39B6A.34, ced-3, ced-4, csp-1, fem-2, cyc-2.2, cyc-2.1 (positive regulation of cysteine-type endopeptidase activity (GO:2001056))
puf-3, sca-1, pod-2, vha-5, ceh-6 (water homeostasis (GO:0030104))
unc-86, ttx-3, ceh-23, ceh-10, lim-6 (positive regulation of transcription from RNA polymerase II promoter involved in neuron differentiation (GO:1904081))
elt-1, ref-1, ceh-16, lin-41, lin-22 (epidermal cell fate specification (GO:0009957))
pat-3, sem-4, pal-1, hlh-1, ceh-20, unc-62 (muscle cell differentiation (GO:0042692))
ceh-37, pot-2, mrt-1, mre-11, rad-50 (telomere capping (GO:0016233))
rab-11.1, air-1, syx-4, air-2, tba-1, tba-2, cpg-2, cpg-1 (regulation of cytokinesis (GO:0032465))
tag-72, cmtr-2, pir-1, cmtr-1, pir-2, cel-1 (7-methylguanosine mRNA capping (GO:0006370))
eel-1, cep-1, gen-1, chk-2, chkr-2, zyg-8, xpg-1 (signal transduction in response to DNA damage (GO:0042770))
cgh-1, edc-3, lsm-4, lsm-3, patr-1 (cytoplasmic mRNA processing body assembly (GO:0033962))
che-1, daf-18, osm-5, mnm-2, pkc-1, odr-8, pde-2, egl-4 (positive regulation of chemotaxis (GO:0050921))
orc-1, R02C2.1, cdc-6, lrr-1, mus-101, hus-1, chk-1, hpr-17 (mitotic DNA replication checkpoint (GO:0033314))
cki-2, cki-1, cdk-4, lon-1, lin-35, cyd-1, dbl-1, msh-6 (regulation of DNA endoreduplication (GO:0032875))
